# Classical intestinal stem cell, Intestine, Colorectal Cancer

Organism: Mus musculus
Source: CellMarker 2.0
Tissue: Intestine
Condition: Colorectal Cancer

Marker genes (1):
- Lgr5 (leucine rich repeat containing G protein coupled receptor 5): experiment (PMID 32512510)

Papers: Organoid modelling identifies that DACH1 functions as a tumour promoter in colorectal cancer by modulating BMP signalling. EBioMedicine 2020 (PMID 32512510)
